microRNA set: protein carrier chaperone (GO:0140597)
Species: Mus musculus
Database: miEAA, GO Annotations indirect mature

microRNAs (4):
- mmu-miR-15a-5p
- mmu-miR-301b-3p
- mmu-miR-324-3p
- mmu-miR-694
